GO term: establishment of protein localization
Species: Xenopus laevis
Database: Gene Ontology annotations
Description: The directed movement of a protein to a specific location.
Identifier: GO:0045184
Synonyms: establishment of protein localisation; protein positioning; protein recruitment
Parent terms: is a establishment of localization
Child terms with annotated genes: protein targeting (31); protein transport (324); establishment of protein localization to extracellular region (7); establishment of protein localization to organelle (83); establishment of protein localization to membrane (50)
Aspect: biological process
Further genes annotated only to more specific terms: 365
Evidence codes: IEA electronic annotation

Genes annotated directly: acts upstream of or within, IEA (9):
- elfn2.S (extracellular leucine-rich repeat and fibronectin type III domain containing 2 S homeolog)
- kif13b.S (kinesin family member 13B S homeolog)
- ift122.L (intraflagellar transport 122 L homeolog)
- elfn1.L (extracellular leucine-rich repeat and fibronectin type III domain containing 1 L homeolog)
- timm44.S (translocase of inner mitochondrial membrane 44 homolog S homeolog)
- elfn2.L (extracellular leucine-rich repeat and fibronectin type III domain containing 2 L homeolog)
- kif13b.L (kinesin family member 13B L homeolog)
- kif13a.S (kinesin family member 13A S homeolog)
- elfn1.S (extracellular leucine-rich repeat and fibronectin type III domain containing 1 S homeolog)
